telencephalon diencephalon boundary
Danio rerio, ZFIN single-gene phenotypes, by affected structure or process

Boundary between the telencephalon and diencephalon.

Identifier: ZFA:0001343
Parent terms: is a anatomical entity; is a anatomical line; part of forebrain
Aspect: zebrafish anatomy

Genes whose perturbation gives this phenotype (1):
- vwc2 (von Willebrand factor C domain containing 2): (malformed) WT + MO1-vwc2 ZDB-PUB-170428-4; (malformed) WT + MO2-vwc2 ZDB-PUB-170428-4
